Organism: Mus musculus
Source: Enrichr library ChEA 2022
Set type: target genes near binding peaks of a transcription factor in ChIP experiments
Resource: https://maayanlab.cloud/chea3/

Genes (1473):
Aatk, Abca1, Abcb10, Abcb9, Abcg1, Abcg8, Abhd13, Abi1, Ablim1, Ablim2, Acap2, Acrbp, Acsm1, Acsm3, Actn2, Actr2, Acvr2b, Adam17, Adam18, Adam22, Adam9, Adamts12, Adamts17, Adap2, Adcy7,
Adipor2, Ado, Adora1, Adora3, Adprh, Adra2b, Aebp1, Aftph, Agbl5, Agfg2, Agl, Agps, Prg3, Aire, Ak5, Akap1, Aknad1, Akt2, Alas1, Aldh4a1, Aldh8a1, Aldoc, Alg3, Alg9, Alpk2,
Mak, Amhr2, Ammecr1l, Amotl2, Ampd3, Amz2, Angpt4, Angptl4, Ankhd1, Ankrd13a, Ankrd17, Ankrd2, Ankrd34b, Ankrd40, Ano4, Ano7, Antxr1, Anxa11, Anxa4, Ap1b1, Ap1s1, Ap3b1, Ap3m2, Apc, Apc2,
Apol6, Aqp3, Arfgap1, Arfgap3, Arfgef2, Arhgap25, Arhgap26, Arhgef1, Arhgef4, Arid1b, Arid5a, Arih1, Arl10, Arl4c, Arl6, Arl6ip4, Arl6ip5, Arnt, Arpc2, Arrb2, Arrdc4, Asgr2, Asprv1, Astn2, Asxl1,
Atf1, Atf7, Atg10, Atg4b, Atg4d, Atg5, Atg9b, Atl1, Atn1, Atp13a1, Atp13a3, Atp1a4, Atp1b1, Atp1b2, Atp2b4, Atp2c1, Atp6v0a1, Atp6v1e2, Atp8b2, Atp9a, Atrnl1, Aup1, Aurkb, Avpr1b, B3galnt2,
B3gnt2, B4galt6, Bag1, Bag2, Baiap2l1, Baiap2l2, Bbs4, Bckdhb, Bcl10, Bcl9, Bcl9l, Bdnf, Bend6, Bfar, Bicd2, Birc3, Blmh, Blvra, Bmf, Bmper, Bnip1, Bpi, Bpnt1, Bptf, Brpf3,
Brsk1, Brwd3, Bsn, C1d, C1qa, C1qtnf1, C1s1, C3ar1, Cacna1e, Cacna1g, Cacna2d4, Cacnb1, Cacng2, Cacng5, Calcoco1, Calhm1, Camk2b, Capn7, Capns2, Caprin2, Cartpt, Casc3, Casp3, Cat, Cbfb,
Cbs, Cbx6, Cbx7, Cc2d1b, Ccdc126, Ccdc142, Ccdc15, Ccdc28a, Ccdc43, Ccdc57, Ccdc83, Ccdc88b, Ccdc90b, Ccdc92, Ccna2, Ccnj, Ccny, Ccr1, Ccr3, Cct3, Cct8, Cd40, Cd47, Cd6, Cd79a,
Cd83, Cdc37, Cdc42bpa, Cdc42bpb, Cdc42ep4, Cdc42ep5, Cdc45, Cdc5l, Cdca7, Cdh11, Cdh13, Cdh16, Cdk2ap2, Cdk3, Cdk5rap3, Cdk8, Cdkn3, Cdr2, Cebpd, Celf5, Celsr2, Cenph, Cenpo, Cenpp, Cep72,
CES2, CES3, Cfb, Cfl1, Cgrrf1, Ch25h, Chaf1a, Chchd5, Chd1, Chd4, Chia1, Chmp1a, Chmp6, Chrm1, Chst1, Chst4, Cidec, Cisd1, Clasp2, Cldn1, Cldn12, Cldn15, Clec10a, Clec3a, Clip1,
Clmn, Clrn2, Clspn, Clta, Cmc1, Cmklr1, Cmtm5, Cmtm6, Cmtm7, Cmtm8, Cnbp, Cnih3, Cnn1, Cnnm3, Cobl, Col13a1, Col16a1, Col17a1, Col25a1, Col2a1, Col5a3, Commd5, Cops7a, Corin, Coro1b,
Coro1c, Coro2b, Coro7, Cox17, Cox4i1, Cox4i2, Cox6c, Cpm, Cpne9, Creb3l3, Creld1, Crisp2, Crtac1, Crtam, Crym, Csgalnact1, Csk, Csnk1a1, Csnk1g2, Cspp1, Csrnp3, Cth, Ctsk, Cttnbp2nl, Ctu2,
Cubn, Cx3cl1, Cx3cr1, Cxcr1, Cxcr6, Cyb5d2, Cyp1a2, Cyp20a1, Daxx, Dbh, Dcaf15, Dcakd, Dchs1, Dcun1d5, Ddb1, Ddb2, Ddx1, Ddx19a, Ddx21, Ddx31, Ddx41, Ddx50, Ddx6, Defa3, Defa6,
Dennd4a, Dennd4b, Depdc7, Dgat1, Dgcr2, Dgkd, Dhodh, Dhtkd1, Dhx34, Dhx58, Dicer1, Dio3, Diras2, Dis3l, Dis3l2, Dixdc1, Dlgap1, Dlgap4, Dlk1, Dlx2, Dmc1, Dmxl1, Dnajb14, Dnajc7, Dnm1l,
Dnm2, Dnmt3a, Dolk, Dolpp1, Donson, Dot1l, Drc2, Dtx4, Duox2, Dusp1, Dusp11, Dusp5, Dvl1, Dyrk1b, Dyrk3, Dyrk4, Dytn, E2f5, E2f7, Eeig1, Efhc1, Efhd2, Egr4, Ehd1, Eif1ad,
Eif2ak3, Eif2b3, Eif2b5, Eif3d, Eif4a2, Eif4e, Eif4g1, Eif4g2, Elavl1, Ell2, Elmod1, Elmod3, Elof1, Elovl5, Elp3, Emid1, Enho, Epc1, Epha8, Ephb1, Epn2, Eppk1, Eps15, Ergic1, Eri2,
Erich1, Erlin1, Errfi1, Esco1, Esrp1, Evi5, Evpl, Ewsr1, Exoc1, Exog, Exosc3, Eya3, Ezh1, F10, F2, Fam131c, Fam149a, Fam151a, Fam171b, Fam174b, Fam185a, Fam53b, Fam76a, Fam81a, Fancd2,
Fancg, Fasn, Fbf1, Fbln1, Fbxl17, Fbxl20, Fbxo32, Fbxo36, Fbxo41, Fbxo47, Fbxw11, Fbxw5, Fgl2, Fhad1, Figla, Fignl1, Fip1l1, Fkbp11, Fkbp9, Flrt2, Fmnl1, Fndc3a, Folr2, Foxd4, Foxf2,
Foxk1, Foxo1, Foxo3, Foxo6, Foxp1, Fras1, Frat1, Frmd4a, Fscn1, Fut7, Fxyd4, Gabpa, Gabpb2, Gadd45g, Galk1, Galm, Galnt2, Galnt6, Galntl5, Galp, Galr3, Garnl3, Gart, Gata5, Gatad1,
Gc, Gbx2, Gcm1, Gcnt2, Gdi2, Gen1, Gfi1b, Gfod1, Gfra3, Ggct, Ggn, Ggta1, Ghdc, Gimap5, Gins4, Gja8, Gjb4, Gjb6, Gjd2, Gjd3, Gkap1, Gle1, Glipr1l2, Glis2, Gls2,
Glyr1, Gmcl1, Gna12, Gnat1, Gnb4, Gng10, Gng11, Gng13, Gnl2, Gnmt, Golm1, Gosr1, Gp1ba, Gpat2, Gpatch3, Gpatch8, Gpd1l, Gphb5, Gpr137, Gpr142, Gpr160, Gpr22, Gpr3, Gpr62, Gpr75,
Gprc5a, Gpx8, Grap, Grid2ip, Grik3, Grin1, Grina, Grm4, Grtp1, Gse1, Gsk3b, Gspt1, Gstm2, Gtf2h4, Gtpbp4, Gtsf1l, Guca2a, Gxylt2, Gzf1, H6pd, Hbegf, Hck, Hcls1, Hcrt, Hdac4,
Hdac7, Hdc, Hecw1, Helz, Hemk2, Hhatl, Higd2a, Hip1r, Hira, Hlcs, Hmgxb4, Hmx1, Hnf1a, Hnf4a, Hnrnpd, Hnrnph1, Hnrnpr, Homer3, Hormad1, Hpcal1, Hps6, Hs3st2, Hs3st6, Hs6st1, Hsd11b2,
Hsd17b12, Hsf5, Hspa14, Hspa9, Hspb8, Hspd1, Htr1d, Hyi, Ica1l, Iffo2, Ifi35, Ifnar1, Ifnar2, Ift122, Ift70b, Ighmbp2, Igsf9b, Ikzf1, Ikzf3, Il10ra, Il17c, Il1a, Il21r, Il22ra1, Il33,
Il4, Il6st, Impa1, Impdh2, Ina, Incenp, Ing1, Ing2, Inhbb, Ino80b, Ino80d, Inpp4a, Inpp4b, Insr, Ipp, Iqcf5, Iqgap2, Irak2, Irf8, Irs2, Irx5, Itfg1, Itfg2, Itga3, Itga6,
Itih2, Itih5, Itpka, Jph3, Kank2, Kat5, Kbtbd4, Kcna3, Kcnh4, Kcnj12, Kcnj5, Kcnk2, Kcnma1, Kcnu1, Kctd11, Kctd17, Kctd20, Kctd3, Kdelr3, Kdm2b, Kdm2a, Kdm3b, Kdr, Khk, Kif11,
Kif13a, Kif15, Kif1b, Kif5b, Kifap3, Klc1, Klc4, Klf4, Klf6, Klhdc2, Klhl11, Klhl12, Klhl17, Klhl25, Klhl30, Klhl36, Klk12, Kpna1, Kpna6, Kpnb1, Kras, Kri1, Krt222, Krt28, Krt39,
Krt82, L2hgdh, Lactb, Lamb3, Larp4b, Lbx2, Lcmt1, Ldb1, Ldlr, Lep, Lig4, Limk1, Lingo2, Lipm, Litaf, Llgl2, Lmbrd1, Lmcd1, Lmo1, Lonp1, Lpcat1, Lpl, Lrch3, Lrfn3, Lrp11,
Lrp2, Lrrc10b, Lrrc17, Lrrc23, Lrrc32, Lrrc36, Lrrfip1, Lrrk1, Lsg1, Lsm2, Ltv1, Luzp1, Ly6g5c, Ly75, Maf, Bap1, Man1b1, Mansc1, Map2k1, Map2k6, Map3k14, Map3k6, Map4k1, Gck, Gckr, Map4k5,
Mapda, Marcksl1, Mark3, Mast4, Mat2a, Mbd3l1, Mchr1, Mcm10, Mcm2, Mcm3, Mcm5, Mctp2, Mdc1, Mdm2, Med15, Med18, Med20, Meox1, Metap1, Mex3c, Mex3d, Mff, Mgam, Mgat5b, Mgp,
Mgrn1, Mgst1, Mgst3, Micall1, Mif4gd, Mkrn1, Mkx, Mllt1, Mllt6, Mmp21, Morc3, Morn2, Mov10l1, Pfn2, Mphosph6, Mpl, Mpo, Mpp2, Mpp7, Mpst, Mr1, Mrap2, Mrm1, Mrpl44, Mrpl45,
Mrrf, Msh2, Msrb3, Mst1, Msx1, Mtch1, Mtmr11, Mtss1, Musk, Mxi1, Myadm, Mybphl, Myh4, Mylk3, Myo1h, Myo3b, Myoz3, Mypn, Myt1, Naa15, Naa35, Nacc1, Nae1, Nanos2, Nat1,
Nat8l, Ncdn, Nckap1l, Ncoa2, Ncs1, Nde1, Drg1, Ndst2, Ndufaf1, Ndufb2, Ndufs8, Ndufv1, Necap1, Nedd9, Nek5, Nek9, Neto2, Neurl1b, Nfkbiz, Nfrkb, Ngdn, Ngef, Nid1, Nif3l1, Ninj1,
Nkain1, Nkx2-3, Nkx2-5, Nkx6-3, Nmur1, Nnat, Nobox, Nol10, Nol7, Nop16, Nos1ap, Notch1, Noto, Npb, Npc1, Npdc1, Npepps, Npr1, Nptx1, Sf1, Nsd1, Nsg1, Nsmaf, Nsun3, Nt5c1a,
Ntrk2, Nudt16l1, Nufip2, Nup107, Nup160, Nup210l, Nup88, Nup98, Nxph2, Oas2, Oaz2, Ogdh, Olah, Olfm2, Onecut3, Opa1, Opa3, Osbpl11, Osgin1, Osgin2, Otoa, Otos, P2rx1, P2rx2, P4htm,
Pabpc4, Pacsin1, Pacsin3, Paf1, Pak6, Palmd, Pamr1, Pank2, Panx3, Papln, Pappa2, Papss1, Papss2, Parm1, Parn, Parp10, Parp3, Pars2, Patz1, Pax7, Pax8, Pbxip1, Pcid2, Pcmtd2, Pcp4,
Pcyt1a, Pdcd1, Pdcd7, Pde5a, Pde6c, Pde9a, Pdf, Pdia6, Pdpk1, Pdrg1, Pds5a, Pdss2, Pdxdc1, Pemt, Pepf, Per2, Pfdn4, Pfkfb3, Pfn3, Pgam1, Pgbd1, Pgbd5, Pgd, Phf12, Phf19,
Phldb1, Phospho1, Phtf1, Pi16, Pias1, Pias4, Pigk, Pigl, Pigp, Pik3r5, Pilra, Pin1, Pip4k2a, Pip5k1c, Pipox, Pkd1l2, Pklr, Pkn3, Pla2g2f, Pla2g4d, Plcz1, Plekha6, Plekhg6, Plekhh1, Plekhj1,
Plekhm1, Plekhn1, Plin3, Plxdc1, Plxna4, Plxnb1, Pmfbp1, Pmvk, Pnma1, Poc5, Pofut1, Pola2, Pold2, Pold4, Poln, Rpa2, Polr2f, Polr2g, Pomc, Pomgnt1, Pop1, Popdc1, Pou4f2, Ppargc1b, Ppfibp1,
Ppib, Ppil1, Ppip5k1, Ppm1b, Ppm1d, Ppm1g, Ppm1l, Ppp1cc, Ppp1r13b, Ppp2r5c, Ppp3ca, Ppp3r1, Ppp6c, Prdm14, Prdm16, Prdm9, Prdx5, Prkag1, Prkag2, Prkca, Prkcd, Prkcz, Prmt7, Prokr1, Prpf3,
Prph, Prrx1, Prss27, Prss37, Psd2, Psd3, Psmb2, Psmb7, Psmd4, Ptcd2, Ptch2, Ptchd3, Ptf1a, Ptgds, Ptger1, Pth1r, Ptk2b, Ptk7, Ptp4a2, Ptpn1, Ptpn23, Ptpra, Ptprs, Pura, Pus7l,
Pwp1, Pxn, Qrfp, Qrich2, Qtgal, R3hcc1, Rab10, Rab11fip3, Rab12, Rab20, Rab24, Rab31, Rab33b, Rab43, Rabep1, Rac3, Rad23b, Raly, Ranbp9, Rasa3, Rassf5, Raver1, Rb1cc1, Rbm12, Rbm39,
Rbms2, Rcbtb2, Rcor2, Rdh10, Rdh14, Rdh8, Recql4, Reep2, Reg4, Rela, Ret, Retn, Rfk, Rfng, Rfx2, Rgs14, Rgs17, Rhbdd1, Rhbdd2, Rhob, Rimbp3, Rassf4, Ripk4, Rnaseh2b, Rnd1,
Rnf103, Rnf150, Rnf19b, Rnf217, Rnf220, Rnf4, Rnf7, Sag, Rogdi, Romo1, Ror2, Rpf2, Rph3al, Rpl14, Rplp0, Rpn1, Rps21, Rps28, Rps6ka4, Rrn3, Rsl1d1, Rsph6a, Rtn4rl2, Runx1, Rusc2, Rwdd2b,
Rxra, Rxrg, Cabp1, Sall1, Sar1a, Sart1, Sbf1, Scara5, Sccpdh, Scel, Scrt1, Scube3, Sec13, Sec63, Sell, Sema3f, Sema4d, Semg1, Senp5, Senp7, Setd4, Setd5, Sf3a3, Sf3b1, Sfn,
Sfpq, Sft2d3, Sh2b3, Sh2d3c, Sh2d4a, Sh3bgrl3, Sh3glb2, Sh3pxd2a, Shc3, Shf, Shisa2, Shpk, Siah3, Sik3, Sirt1, Sirt4, Sirt7, Slain2, Slc12a5, Slc12a9, Slc13a2, Slc15a5, Slc16a1, Slc16a3, Slc17a4,
Slc17a5, Slc18a2, Slc19a1, Slc1a6, Slc24a2, Slc25a1, Slc25a10, Slc25a23, Slc25a24, Slc25a29, Slc25a33, Slc26a3, Slc27a3, Slc2a10, Slc2a4, Slc35a1, Slc35a3, Slc35b1, Slc35d3, Slc35f1, Slc38a1, Slc38a3, Slc38a8, Slc39a1, Slc39a13,
Slc43a3, Slc44a1, Slc44a4, Slc46a3, Slc47a1, Slc4a1, Slc4a8, Slc6a7, Slc7a6, Slc7a8, Slc9a2, Slc9a3, Slfn5, Slit2, Smagp, Smarca2, Smarca4, Smndc1, Smtnl2, Smurf2, Smyd2, Smyd4, Snai1, Sncb, Snrnp27,
Snrpd1, Snta1, Snx18, Snx3, Snx5, Socs3, Sod3, Sorbs3, Sorcs2, Xdh, Sox12, Sox13, Sp1, Sp7, Spaca4, Spag5, Spata1, Spata24, Spata7, Spdyaos, Spen, Spink4, Spint2, Spire1, Spocd1,
Spred1, Sprr2b, Spryd4, Srd5a3, Srebf1, Srf, Srgn, Srp19, Srrm1, Srrm3, Srrt, Ssu72, St3gal2, St6gal1, Stambp, Star, Stat1, Steap4, Stk10, Stk11ip, Stk16, Stk17b, Stk36, Stom, Stoml2,
Stxbp1, Suclg1, Sumo2, Suox, Supt6, Swap70, Syce2, Syde2, Syf2, Sync, Synpo, Syt4, Syt5, Sytl2, Syvn1, Tab2, Taf12, Taf15, Taf1b, Tank, Tap2, Tarbp2, Tatdn2, Tbc1d21, Tbc1d23,
Tbc1d7, Tbcb, Tbl1xr1, Tbx21, Tbx3, Tbxa2r, Tc2n, Tcf15, Tcf25, Tcf7, Tchp, Tcp11, Tctn1, Tctn3, Tead1, Tekt3, Tektl1, Terf1, Terf2, Tex10, Tff1, Tgif1, Thap7, Thumpd1, Ticam2,
Tigit, Timeless, Tjp3, Tktl2, Tlk1, Tll2, Tln1, Tmc4, Tmc7, Tmem106a, Tmem123, Tmem165, Tmem169, Tmem198, Tmem214, Tmem25, Tmem70, Tmem81, Tmem89, Tmprss11d, Tmprss2, Tmt1b, Tnfaip1, Tnfrsf10b, Tnfrsf13b,
Tnfrsf13c, Tnfrsf1a, Tnfrsf8, Tnfsf11, Tnfsf8, Tnik, Tnk1, Tnks2, Tnni3k, Tnnt2, Tnpo2, Tnrc6b, Tns4, Top3b, Topbp1, Tor1a, Tpd52, Tpm1, Tpx2, Traf1, Traf2, Trafd1, Trak1, Treml4, Trh,
Trim14, Trim29, Trim42, Trim8, Trio, Trpa1, Trpm7, Trpv3, Trpv4, Tspan8, Tstd2, Ttbk1, Ttc23l, Ttc33, Ttll7, Ttll9, Ttpa, Ttpal, Tuba1b, Tubb1, Tufm, Tug1, Tulp1, Txn2, U2af2,
Uap1, Uap1l1, Uba3, Ubap1, Ube2d2a, Ube2l3, Ube4a, Ubl7, Ubxn2a, Uggt1, Uhmk1, Umps, Unc119, Uqcrc1, Uqcrc2, Uqcrh, Urb1, Use1, Ush1g, Usp1, Usp12, Usp13, Usp16, Usp22, Usp54,
Vamp1, Vamp2, Vamp8, Vapb, Vash2, Vcl, Vcpip1, Veph1, Vgf, Vgll4, Vps33a, Vps37b, Vps45, Vwa1, Vwa3a, Wac, Wbp2nl, Wdfy2, Wdr37, Wdr41, Wdr53, Wdr5b, Wdr89, Wdsub1, Wdtc1,
Wfdc2, Wfdc5, Wfdc8, Wipf1, Wipi1, Wipi2, Wnk4, Wnt2b, Wnt5b, Wnt8b, Wscd2, Xab2, Xirp1, Xkr8, Xpc, Xrn1, Xrn2, Yipf1, Ywhae, Ywhah, Zbtb10, Zbtb11, Zbtb38, Zbtb4, Zbtb5,
Zc3h12a, Zc3h7b, Zc3hav1l, Zc3hc1, Zcchc2, Zcrb1, Zdhhc13, Zer1, Zfp3, Zfp90, Zfr2, Zfyve21, Zmat3, Zmiz2, Zmym5, Zmym6, Zmynd11, Znhit2, Znrf4, Zp3, Zyg11a

Set: FLI1 26923725 Chip-Seq MACROPHAGESS Mouse
Study: PMID:26923725
